Set: Polyarteritis Nodosa, Childhood-Onset
Species: Homo sapiens
Database: Harmonizome dataset DisGeNET Gene-Disease Associations
Link: https://www.disgenet.org/browser/0/1/0/C3887654
Set type: disease
Association: gene-disease associations curated from genetic association studies
Measurement: genetic association by data aggregation from genome-wide association and other genetic association studies

Genes (58):
- ACTB (actin beta)
- ADA (adenosine deaminase)
- ADA2 (adenosine deaminase 2)
- ADAM10 (ADAM metallopeptidase domain 10)
- ADGRG1 (adhesion G protein-coupled receptor G1)
- BCL6 (BCL6 transcription repressor)
- BLACAT1 (BLACAT1 overlapping LEMD1 locus)
- BLK (BLK proto-oncogene, Src family tyrosine kinase)
- BRCA1 (BRCA1 DNA repair associated)
- CD274 (CD274 molecule)
- CD40 (CD40 molecule)
- CDC20 (cell division cycle 20)
- CHMP3 (charged multivesicular body protein 3)
- CIP2A (cellular inhibitor of PP2A)
- CLDN18 (claudin 18)
- COL11A1 (collagen type XI alpha 1 chain)
- CRTAC1 (cartilage acidic protein 1)
- CTNNB1 (catenin beta 1)
- DSG4 (desmoglein 4)
- ELF3 (E74 like ETS transcription factor 3)
- ENTPD5 (ectonucleoside triphosphate diphosphohydrolase 5)
- ERAP2 (endoplasmic reticulum aminopeptidase 2)
- ESRRA (estrogen related receptor alpha)
- FBXW7 (F-box and WD repeat domain containing 7)
- FCGR2A (Fc gamma receptor IIa)
- HHLA2 (HHLA2 member of B7 family)
- HSPA14 (heat shock protein family A (Hsp70) member 14)
- HSPD1 (heat shock protein family D (Hsp60) member 1)
- IL12B (interleukin 12B)
- IL1B (interleukin 1 beta)
- INPP4B (inositol polyphosphate-4-phosphatase type II B)
- JAK1 (Janus kinase 1)
- KRAS (KRas proto-oncogene, GTPase)
- LAMP2 (lysosome associated membrane protein 2)
- LEP (leptin)
- LEPR (leptin receptor)
- LOC100288966 (POTE ankyrin domain family member D-like)
- MACC1 (MET transcriptional regulator MACC1)
- MCAM (melanoma cell adhesion molecule)
- MET (MET proto-oncogene, receptor tyrosine kinase)
- MMP8 (matrix metallopeptidase 8)
- MYC (MYC proto-oncogene, bHLH transcription factor)
- NOTCH1 (notch receptor 1)
- POTED (POTE ankyrin domain family member D)
- PRMT2 (protein arginine methyltransferase 2)
- PRPF8 (pre-mRNA processing factor 8)
- PTEN (phosphatase and tensin homolog)
- PTTG1 (PTTG1 regulator of sister chromatid separation, securin)
- RAD52 (RAD52 DNA repair protein)
- SEMA6A (semaphorin 6A)
- SERPINA1 (serpin family A member 1)
- SF3B1 (splicing factor 3b subunit 1)
- SLFN11 (schlafen family member 11)
- TERT (telomerase reverse transcriptase)
- TP53 (tumor protein p53)
- TREH (trehalase)
- VEGFA (vascular endothelial growth factor A)
- WASF1 (WASP family member 1)
